# Spontaneous Chromosome Breakage MP:0004029

Organism: Mus musculus
Source: Enrichr library MGI Mammalian Phenotype Level 4 2024
Set type: genes associated with a phenotype
Resource: http://www.informatics.jax.org/

Genes (26):
- Atm (ataxia telangiectasia mutated)
- Ccp110 (centriolar coiled coil protein 110)
- Cops5 (COP9 signalosome subunit 5)
- Fanca (Fanconi anemia, complementation group A)
- Fancc (Fanconi anemia, complementation group C)
- Fancg (Fanconi anemia, complementation group G)
- Fanci (Fanconi anemia, complementation group I)
- Fen1 (flap structure specific endonuclease 1)
- Lig4 (ligase IV, DNA, ATP-dependent)
- Lrguk (leucine-rich repeats and guanylate kinase domain containing)
- Mcm4 (minichromosome maintenance complex component 4)
- Mcm8 (minichromosome maintenance 8 homologous recombination repair factor)
- Mcm9 (minichromosome maintenance 9 homologous recombination repair factor)
- Mdc1 (mediator of DNA damage checkpoint 1)
- Atr (ataxia telangiectasia and Rad3 related)
- Neil2 (nei like 2 (E. coli))
- Myc (Myc proto-oncogene, bHLH transcription factor)
- Pold3 (polymerase (DNA-directed), delta 3, accessory subunit)
- Rag1 (recombination activating 1)
- Recql (RecQ protein-like)
- Rev3l (REV3 like, DNA directed polymerase zeta catalytic subunit)
- Rnf8 (ring finger protein 8)
- Sirt6 (sirtuin 6)
- Trp53 (transformation related protein 53)
- Trp53bp1 (transformation related protein 53 binding protein 1)
- Xrcc4 (X-ray repair complementing 4)
